Delayed pneumatization of the mastoid process
Homo sapiens, Human Phenotype Ontology gene annotations

An abnormally reduced degree of pneumatization (i.e., formation of air cells) in the mastoid process with respect to age-dependent norms.

Identifier: HP:0005906
Synonyms: Mastoid processes poorly pneumatized
Parent terms: is a Abnormal mastoid morphology

Genes with this phenotype in their diseases (2):
- CTSK (cathepsin K): Pycnodysostosis (ORPHA:763, very frequent)
- ANKH (ANKH inorganic pyrophosphate transport regulator): craniometaphyseal dysplasia, autosomal dominant (OMIM:123000, 1/1)
